Transcription factor: ZNF431 (zinc finger protein 431)
Species: Homo sapiens
Database: ChEA3 tissue library, retina
Content: genes co-expressed with the factor in samples of this tissue

Co-expressed genes (300):
FAM227A, ZNF793, ZNF826P, ZNF8, ZNF286B, ZNF726, ZNF529, ZNF100, ARL10, ZNF430, LINC02210, ZNF527, ZNF766, ZNF814, ZNF891, ZNF493, AC024560.3, ZNF548, ZNF585A, CSPG4P12, ZNF66, ZNF382, ZNF445, ZNF226, ZNF546,
GSDMB, ZNF667, CTD-2554C21.2, ZBTB8A, ZNF234, ZNF224, POLR1HASP, ZNF439, CHRNA7, ZNF70, ZNF506, CCDC144BP, ZBTB8B, CEP43, ZNF677, KRABD5, CRLF3, ZNF85, BMS1P1, ZNF419, ZNF675, ZNF383, KLF8, RP3-449O17.1, DZANK1,
EFHC1, ZSCAN30, ZNF850, FBXL20, XKR4, ZNF813, SEPTIN7P2, ZNF562, ZDHHC15, ZNF542P, PDE10A, RFX2, ZNF519, FAM221A, FIRRM, ZNF37BP, ZNF347, RPS6KA5, EP400P1, B4GALNT2, CACNA1A, ZNF829, ODF2L, ALG13, RPL23AP82,
SLC1A6, FAM106A, ZNF587, USP33, KCTD19, ZNF471, ADAT2, RYR3, WDR72, GK5, SFXN2, FGF13, NBPF1, TERF1, ZC3H8, PGBD2, ZNF788P, DRC8, ZNF285, C2orf92, ZNF665, PXYLP1, ZNF284, GSTM2, GPALPP1,
ZNF765, TPTEP1, ZNF429, EYA3, MPV17L, INTU, ZNF557, CCDC90B, RP11-504P24.3, XRCC2, ZNF566, RP11-111M22.2, PDE3B, ZNF43, PRRG3, THUMPD1, LINS1, C15orf40, ZNF785, RPP14, STXBP4, ZNF571, RBM28, SMIM8, PDE11A,
MCPH1, SRD5A1, MSH5, NFX1, DTWD1, CYB5R4, KATNBL1, ARMCX4, TPM3P9, ACBD7, ARPIN, L3MBTL1, MGAT4C, SHISA9, GRIN2B, CFAP69, ZNF273, ICE2, ZNF334, CHMP1B2P, CRIPAK, ZKSCAN3, S100PBP, FRA10AC1, TBCK,
AR, ERVW-1, ZNF840P, FSD2, SCIMP, RTKN2, ORC4, CIBAR2, EPB41L4A, ZNF492, HEMK2, NBPF9, TPH2, FLVCR1, GATAD1, AC068279.3, ZNF480, ZNF585B, ZNF530, REL, ZNF426, SLC25A40, PCDHA4, ANKRD20A4P, GOLGA8J,
ALG11, DNTTIP2, ZNF630, CRYBB2P1, USP8, ZNF280D, DUSP18, HEMK1, MCM9, RSPRY1, TMC2, CSMD2, ARL17A, GFOD2, AP4S1, ZBTB25, DDHD1, NTRK3, HMGN5, IRAK1BP1, SFT2D2, ZNF714, TCEANC2, PPIP5K2, ANKLE1,
ZNF391, ATP6AP1L, RNF115, GALR1, CCDC144A, SPC25, KPNA5, XAF1, TRAPPC3L, HOOK3, CTCFL, VNN3P, SLC35E3, CMSS1, RP11-10O17.1, METTL6, ZNF37A, ZNF83, ZNF19, ZC3H11D, USP32P1, C12orf76, ZNF333, FER, MYLK3,
MX2, HELB, CCDC122, GTF2IRD2, CEP76, LHFPL5, ASB3, FAR2P1, PGM5P2, TOGARAM2, LRCH3, AL023806.1, CLEC2D, ZNF567, CCDC144CP, ITK, NDUFAF5, PLCXD1, PPHLN1, RP11-551L14.4, KATNAL2, MTRFR, CFLAR, APOL4, ADH4,
GPR137C, TRIM66, SLC14A2, RP11-797H7.1, PTGES3L, VTCN1, SYT15, FAM228B, KIN, POU2AF1, CTD-3088G3.8, KIAA1328, FUT2, C16orf78, AC009299.4, RP11-153M7.3, ARHGAP28, HERC2P5, PEX26, FAM47E, LST1, IKZF3, METTL8, GOLGA2P11, HERC2P8,
AL354828.1, ANKRD36BP2, ACSM2B, FBXO15, L2HGDH, ZNF670-ZNF695, TMEM182, LINC02898, PARP15, SHISAL2A, DNAJC10, LCLAT1, S100A7A, CCDC30, MTCO1P1, USP15, C3orf62, TRPV3, NXNL2, GPR82, DNM1P51, CFAP92, TMEM212, HHLA2, CYSLTR1
